meiotic DNA recombinase assembly
Homo sapiens, Gene Ontology annotations

During meiosis, the aggregation, arrangement and bonding together of strand exchange proteins (recombinases) to form higher order oligomers on single-stranded DNA.

Identifier: GO:0000707
Parent terms: is a DNA recombinase assembly; is a meiosis I cell cycle process
Aspect: biological process
Evidence codes: IBA biological aspect of ancestor; NAS non-traceable author statement

Genes annotated directly (3):
- RAD51C (RAD51 paralog C): involved in, IBA
- SWI5 (SWI5 homologous recombination repair protein): involved in, NAS PMID:21252223
- SFR1 (SWI5 dependent homologous recombination repair protein 1): involved in, NAS PMID:21252223

Complexes and other annotated entities (1):
- SWI5-SFR1 recombination accessory factor complex: involved in, NAS PMID:21252223
